Organism: Mus musculus
Source: miEAA, TransmiR Transcription factors precursor

microRNAs (1):
- mmu-mir-6236

microRNA set: Phf19
